5'-deoxynucleotidase activity
Caenorhabditis elegans, Gene Ontology annotations

Catalysis of the reaction: a 2'-deoxyribonucleoside 5'-phosphate + H2O = a 2'-deoxyribonucleoside + phosphate.

Identifier: GO:0002953
Parent terms: is a 5'-nucleotidase activity
Aspect: molecular function
Evidence codes: IBA biological aspect of ancestor; IEA electronic annotation

Genes annotated directly (1):
- F45F2.9 (5'-deoxynucleotidase HDDC2): enables, IEA; IBA
